ZNF358 (zinc finger protein 358)
Homo sapiens, DoRothEA, low-confidence levels D and E

Confidence scale: A (highest, curated) to E (lowest, predicted from motifs or co-expression)

Confidence E, positive mode of regulation (654):
C15orf61 BAZ1A TPRG1L NBL1 PIGQ PBXIP1 NME4 ACBD4 KXD1 SPSB3 ASMTL C8orf82 ULK1 CITED4 REEP2 TESK1 MACROH2A1 RILP DDAH2 NTAN1 LIN7B BEND5 MZT2A STT3B SF3A2
USE1 INAFM1 RNF130 CREB3 NHERF2 DHX9 COMMD6 NUP205 THAP4 NAT14 IRF2BP1 STMN3 GFER BBLN ZNF444 SPACA6 MACROD1 UTP20 NEIL1 USF2 GAS6 SEPTIN1 GAMT MPG LYNX1
PACS2 MCRIP2 ATP5F1D CLDN5 CDC34 STK32C ZNF865 LZTS2 NPIPA3 THAP3 UGGT1 DCAF1 RABL6 PKN1 SRFBP1 SELENOW HDAC5 LTBP3 SPTLC1 DPM3 HSD17B14 SYDE1 FBXO17 COL6A1 C22orf39
SAT2 CUEDC1 RADIL LAMTOR4 NME3 RAB34 MARCHF2 SPON2 COX7A1 OCEL1 TADA3 ABI1 MPST NT5C3B ABHD8 LEO1 PHF1 POLR2J FTL PCSK4 ACBD3 HSPA14 CRAT CUEDC2 RPL13
FHIP1A ZDHHC8 DEDD2 MARS2 NRAS GOLGA4 CHCHD10 P3H3 RBMXL1 BRI3 TMEM219 NINJ1 SPCS3 HDAC11 SIGIRR TMEM200B LRBA RAB11A EGFL7 THAP7 TMEM44 DAPP1 ZNF428 USO1 TCF7L1
ATRAID FLYWCH2 RNF208 SCAF1 PTDSS2 HSF1 CIZ1 COA8 PPP1R12C CISD3 PACSIN3 NENF SDHAF1 NDFIP2 TGFBR3L ITGB5 GFM1 ST6GALNAC6 ERI3 FAM234A TRIR HAGH ZNF32 NR1H2 MMP23B
UHMK1 SURF1 RELCH SHISA4 DMPK PTBP3 ABHD12 LMNTD2 RPL36 WDR43 ADAP1 PSD HES4 PRPF40A CLPP VPS37D IDUA PPP1R16A TSLIG3A GFPT1 SDHAF2 NT5M AP3B1 R3HCC1 ACYP2
NAA60 ZC3H15 SIX5 NDUFAF3 CLEC11A LMF2 CDKN1C UBE2D4 DUT ZFPM1 UROD DHRS12 NDRG2 CCDC107 NUPR1 KLHDC8B VPS51 TCEA2 COPA RFNG RAB11FIP3 HSPB6 ZNF771 DTX3 EDEM1
NLN CBX7 CDK12 HMGCS1 ECI1 PKIG CD99 C1orf122 GADD45GIP1 RAB11B ISCU GPX4 EMC1 FBXL15 SNX21 HCFC1R1 TSR1 MCM4 SCARF2 DSCAML1 ITPR2 STARD10 COPZ2 RAB10 PSMD14
TPM2 KDM5A FBXW5 TWF2 FAM50A CSNK1A1 FXYD1 VTI1A SLC33A2 HMG20B AURKAIP1 PELI3 MAF1 ZNF316 CCDC92 ADAMTS10 CTF1 IBTK KRABD3 MOSPD3 CYP51A1 FHL3 PNMA8B SSH3 RPS28
KANK3 HMGCR MRPL41 APBB1 ENKD1 UBXN1 DGCR6L TSPAN4 DPP7 DCP1B ANTKMT PIN1 VEGFB ARHGEF25 SEC24A CRIP2 RRAS MRPL23 RBM42 SLC25A1 MRPL34 SCN1B ELOB CCDC102A CORO2B
SRP72 ZNF219 ZNF34 RHOC PSME3 PAICS HSPB2 FBXL9P DOP1B C1orf35 TSR3 SHC2 CYGB AAGAB PRKAR1B UCK1 METRN UCN PGLS SNTA1 ZNHIT1 PIH1D1 C11orf68 DARS2 TNFSF12
NDUFB10 GIPC1 ASCC3 TRMT61A PARD6A PALM ZNF787 CNOT1 SELENOI COPB1 BBS5 FAM149A SLC2A8 PXMP2 TMEM129 ZNF775 AJM1 HNRNPR ALG11 CFAP410 SHARPIN GNL3L TXNDC5 SERPING1 TTF2
ZNF467 SLC39A13 ZFTA VIM GDPD5 TMUB1 CDPF1 NIPA2 TRPT1 RILPL1 MVB12B IL1RAP ECH1 ZNF524 EPN1 DUSP15 GART G3BP1 SLC2A4RG SEC23B INPPL1 EFCC1 VAT1 PLAA TRIOBP
DIPK1B C12orf57 PLAC9 KCNIP3 TGFB1I1 RAI2 TRAPPC6A CD99L2 CNRIP1 NAA50 ZNF770 PINK1 PCGF2 PCSK1N KPNB1 WDR45 EIF3F PRKDC DIAPH1 VAMP5 TMEM33 C16orf86 CAMLG RNASE4 MZT2B
HIGD2A UBE2M GYPC NFKBIL1 RARRES2 MESP1 TAFAZZIN NRTN DEPDC1B PKD1 DNAJC4 CCDC47 UBALD1 TZMP1 MAGT1 RBPMS RAB40B ALKBH7 COPB2 TP53I13 DMAC2 TUSC1 GPER1 LARP6 SMIM1
SERGEF NOP53 PEX39 RPS19BP1 ATP6V1A ATP11B ZNF205 ASIC3 TMEM160 PTMS MAPK8IP1 MCOLN1 RANGRF TNS2 TPM3 OSBP MOB2 HSD11B1L SCAND1 MRPL43 CST3 SLC29A1 AAMDC BAD EFEMP2
TOP1 MBD3 CTDSP1 TPGS1 ZNF414 TMEM120A PCBP4 TMEM121 ADISSP OXT MXRA7 YPEL3 PTH1R NDUFA11 MARK4 CTSF CCDC124 PFDN5 USP37 TMED2 LAMB2 FAM3A DEXI INF2 CDIPT
NPDC1 IDE MAP2K2 NDUFB7 HEBP1 FCGRT UBTD1 MAP1LC3A MBLAC1 LRP3 ABHD14A POLR2I BORCS6 FBXO44 SEC31A PLEKHF1 BOLA1 TMEM150A MXRA8 SGTA MSRB2 COL6A2 PEX14 HSF4 PMM2
ACTR3 RABAC1 ZNF688 ZNF511 KIAA2013 SLC48A1 OPA1 FAM229A KLHDC3 B4GAT1 ZDHHC13 ZNF517 MYG1 SNAPC2 TBKBP1 SYNCRIP POLR3B SCMH1 TLE5 ARL2 FOXO6 MICOS13 EIF3G COPRS FIS1
NAGLU DAPK3 STT3A NAALADL1 KRAS AKT1S1 IL17RC EBF4 ZNF579 ZNF580 CRTAP ENTPD7 DERL1 ST3GAL3 DVL1 FKBP8 CLIP3 ZER1 VKORC1 CLCN3 SGF29 LRRC8B CIB2 SHF CBY1
JOSD2 HS1BP3 PPP1R14A PNPLA7 DHRSX CAPZA1 EVA1B NDUFS7 ATF6 WNT6 NUBP2 CDC42EP5 AQR PDIA6 NSF PLPPR2 CD81 NAA38 JTB ORAI3 PGM2 CFD RNASEH2C ACTR2 ABCE1
AIP ZNF853 AGPAT2 CCNI SEC23IP DEAF1 CTNND1 ENDOG OGFR SF3B3 BAX YWHAZ MRPL10 MVB12A SOD3 FBXW4 RABEP2 FKBP1B FAAP20 MYPOP PRR14 IPPK S100A13 GHDC MAPK6
MAP3K10 CCDC106 SRP54 ANKRD9 TLE2 ABHD17A LRRC23 MAPK3 GPX1 CTXN1 MCRIP1 CHLSN WRN AGAP3 JMJD8 EIF3A ZDHHC1 MPND METTL26 RTL8A MYL6B FBXL12 TBC1D17 PPP1R3F MRPL55
GNAI3 UBXN6 BRSK1 DECR2 AKR1B1 SDAD1 PLEKHO1 MLLT1 ZDHHC5 BTBD2 MIB2 SORBS3 BCL7C SLC25A6 PNPLA2 ZNF581 TOMM7 C1QTNF4 ACD LMAN1 GPS1 RTL8C VPS26A SSBP4 ECSIT
ZNF768 MTFR1L WDR13 PEBP1 STK11 NR2F6 CHADL CCDC85B SPECC1L TMEM240 EPB41 FAM89B SCRN2 POU6F1 ZFTRAF1 REX1BD ISYNA1 RPS15 CLINT1 E2F3 PLPP7 ACADS ATOH8 LIMS2 ZNF653
STUB1 PLD3 CA11 NUP155
